Relations of Homo sapiens CTAGE8 in curated interaction databases, through Pathway Commons

CTAGE8 interacts with MIA2 (IntAct/BioGRID) [PMID 28514442, 33961781].